# Autosomal dominant nocturnal frontal lobe epilepsy ORPHA:98784

Organism: Homo sapiens
Source: Enrichr library Orphanet Augmented 2021
Set type: genes associated with a disease
Resource: http://www.orphadata.org/

Genes (107):
- HCN1 (hyperpolarization activated cyclic nucleotide gated potassium channel 1)
- SEC14L5 (SEC14 like lipid binding 5)
- CYP46A1 (cytochrome P450 family 46 subfamily A member 1)
- B3GAT1 (beta-1,3-glucuronyltransferase 1)
- RPH3A (rabphilin 3A)
- ST8SIA3 (ST8 alpha-N-acetyl-neuraminide alpha-2,8-sialyltransferase 3)
- TTYH1 (tweety family member 1)
- GDAP1L1 (ganglioside induced differentiation associated protein 1 like 1)
- SEZ6L (seizure related 6 homolog like)
- CELF4 (CUGBP Elav-like family member 4)
- HECTD4 (HECT domain E3 ubiquitin protein ligase 4)
- KCNC1 (potassium voltage-gated channel subfamily C member 1)
- ELAVL3 (ELAV like RNA binding protein 3)
- CACNA1E (calcium voltage-gated channel subunit alpha1 E)
- CACNG3 (calcium voltage-gated channel auxiliary subunit gamma 3)
- SYP (synaptophysin)
- MYT1L (myelin transcription factor 1 like)
- KCNA2 (potassium voltage-gated channel subfamily A member 2)
- KCNJ6 (potassium inwardly rectifying channel subfamily J member 6)
- CRH (corticotropin releasing hormone)
- TLCD3B (TLC domain containing 3B)
- TNR (tenascin R)
- GRIA2 (glutamate ionotropic receptor AMPA type subunit 2)
- KCNJ9 (potassium inwardly rectifying channel subfamily J member 9)
- GRM2 (glutamate metabotropic receptor 2)
- CELF3 (CUGBP Elav-like family member 3)
- ST8SIA5 (ST8 alpha-N-acetyl-neuraminide alpha-2,8-sialyltransferase 5)
- TMEM130 (transmembrane protein 130)
- CNTNAP5 (contactin associated protein family member 5)
- SGSM1 (small G protein signaling modulator 1)
- NSG2 (neuronal vesicle trafficking associated 2)
- GABRA1 (gamma-aminobutyric acid type A receptor subunit alpha1)
- ATCAY (ATCAY kinesin light chain interacting caytaxin)
- SSTR2 (somatostatin receptor 2)
- ZNF382 (zinc finger protein 382)
- AP3B2 (adaptor related protein complex 3 subunit beta 2)
- NAPB (NSF attachment protein beta)
- ACTL6B (actin like 6B)
- MCF2L2 (MCF.2 cell line derived transforming sequence-like 2)
- GAD2 (glutamate decarboxylase 2)
- FGF13 (fibroblast growth factor 13)
- CTNNA2 (catenin alpha 2)
- RBFOX3 (RNA binding fox-1 homolog 3)
- UNC13C (unc-13 homolog C)
- SRGAP3 (SLIT-ROBO Rho GTPase activating protein 3)
- ATP2B2 (ATPase plasma membrane Ca2+ transporting 2)
- DDX25 (DEAD-box helicase 25)
- UNC79 (unc-79 subunit of NALCN channel complex)
- FAM135B (family with sequence similarity 135 member B)
- ARHGEF9 (Cdc42 guanine nucleotide exchange factor 9)
- CHRNB2 (cholinergic receptor nicotinic beta 2 subunit)
- XKR4 (XK related 4)
- NTRK3 (neurotrophic receptor tyrosine kinase 3)
- DLGAP2 (DLG associated protein 2)
- STMN4 (stathmin 4)
- ATP2B3 (ATPase plasma membrane Ca2+ transporting 3)
- SYNPR (synaptoporin)
- MIR9-1HG (MIR9-1 host gene)
- PTPN5 (protein tyrosine phosphatase non-receptor type 5)
- FRRS1L (ferric chelate reductase 1 like)
- HTR5A (5-hydroxytryptamine receptor 5A)
- SV2B (synaptic vesicle glycoprotein 2B)
- CPLX2 (complexin 2)
- C4orf50 (chromosome 4 open reading frame 50)
- CPNE6 (copine 6)
- VWC2L (von Willebrand factor C domain containing 2 like)
- VSTM2A (V-set and transmembrane domain containing 2A)
- GRIA4 (glutamate ionotropic receptor AMPA type subunit 4)
- C12orf76 (chromosome 12 open reading frame 76)
- RUNDC3A (RUN domain containing 3A)
- DEPDC5 (DEP domain containing 5, GATOR1 subcomplex subunit)
- AMER3 (APC membrane recruitment protein 3)
- SVOP (SV2 related protein)
- SLC1A2 (solute carrier family 1 member 2)
- MMD2 (monocyte to macrophage differentiation associated 2)
- SEZ6 (seizure related 6 homolog)
- KCNT1 (potassium sodium-activated channel subfamily T member 1)
- CSMD3 (CUB and Sushi multiple domains 3)
- ACSL6 (acyl-CoA synthetase long chain family member 6)
- BSN (bassoon presynaptic cytomatrix protein)
- AMER2 (APC membrane recruitment protein 2)
- FNDC9 (fibronectin type III domain containing 9)
- PPP2R2B (protein phosphatase 2 regulatory subunit Bbeta)
- UNC80 (unc-80 subunit of NALCN channel complex)
- SCRT1 (scratch family transcriptional repressor 1)
- ELAVL4 (ELAV like RNA binding protein 4)
- SCG3 (secretogranin III)
- DISP2 (dispatched RND transporter family member 2)
- NRXN1 (neurexin 1)
- ADARB2 (adenosine deaminase RNA specific B2 (inactive))
- CHRNA4 (cholinergic receptor nicotinic alpha 4 subunit)
- SCN1A (sodium voltage-gated channel alpha subunit 1)
- CNTN2 (contactin 2)
- SYT4 (synaptotagmin 4)
- SCN3B (sodium voltage-gated channel beta subunit 3)
- SLC24A2 (solute carrier family 24 member 2)
- CABP4 (calcium binding protein 4)
- SRRM4 (serine/arginine repetitive matrix 4)
- CABP1 (calcium binding protein 1)
- CACNA1A (calcium voltage-gated channel subunit alpha1 A)
- CHRNA2 (cholinergic receptor nicotinic alpha 2 subunit)
- SLC7A14 (solute carrier family 7 member 14)
- KCNC2 (potassium voltage-gated channel subfamily C member 2)
- KCNB1 (potassium voltage-gated channel subfamily B member 1)
- CACNG2 (calcium voltage-gated channel auxiliary subunit gamma 2)
- SLIT1 (slit guidance ligand 1)
- GABRG3 (gamma-aminobutyric acid type A receptor subunit gamma3)
